# Cellular Responses To Stimuli R-HSA-8953897

Organism: Homo sapiens
Source: Enrichr library Reactome 2022
Set type: genes taking part in a curated pathway
Resource: https://reactome.org/download-data

Genes (736):
AAAS, ABCC1, ACADVL, ACD, ACTR10, ACTR1A, ADD1, AGO1, AGO3, AGO4, AJUBA, AKT1, AKT1S1, AKT2, AKT3, ALB, ANAPC1, ANAPC10, ANAPC11, ANAPC15, ANAPC16, ANAPC2, ANAPC4, ANAPC5, ANAPC7,
APOA1, APOB, AQP8, AREG, ARFGAP1, ARTN, ASF1A, ASNS, ATF3, ATF4, ATF5, ATF6, ATM, ATOX1, ATP6V0B, ATP6V0C, ATP6V0D1, ATP6V0D2, ATP6V0E1, ATP6V0E2, ATP6V1A, ATP6V1B1, ATP6V1B2, ATP6V1C1, ATP6V1C2,
ATP6V1D, ATP6V1E1, ATP6V1E2, ATP6V1F, ATP6V1G1, ATP6V1G2, ATP6V1G3, ATP6V1H, ATP7A, BAG1, BAG2, BAG3, BAG4, BAG5, BLVRA, BLVRB, BMAL1, BRIP1, BTRC, CA9, CABIN1, CALR, CAMK2A, CAMK2B, CAMK2D,
CAMK2G, CAPZA1, CAPZA2, CAPZA3, CAPZB, CARM1, CASTOR1, CASTOR2, CBX2, CBX4, CBX6, CBX8, CCAR2, CCL2, CCNA1, CCNA2, CCNE1, CCNE2, CCS, CDC16, CDC23, CDC26, CDC27, CDK2, CDK4,
CDK6, CDKN1A, CDKN1B, CDKN2A, CDKN2B, CDKN2C, CDKN2D, CEBPB, CEBPG, CHAC1, CHD9, CITED2, CLEC1B, CLOCK, COL4A6, COMMD3-BMI1, COX14, COX16, COX18, COX19, COX20, COX4I1, COX5A, COX5B, COX6A1,
COX6B1, COX6C, COX7A2L, COX7B, COX7C, COX8A, CREB1, CREB3L1, CREB3L2, CREB3L3, CREB3L4, CREBBP, CREBRF, CRTC1, CRTC2, CRTC3, CRYAB, CRYBA4, CSNK2A2, CSNK2B, CSRP1, CTDSP2, CUL1, CUL2, CUL3,
CUL7, CXCL8, CXXC1, CYBA, CYBB, CYCS, DAND5, DCP2, DCSTAMP, DCTN1, DCTN2, DCTN3, DCTN4, DCTN5, DCTN6, DDIT3, DDX11, DEDD2, DEPDC5, DIS3, DNAJA1, DNAJA2, DNAJA4, DNAJB1, DNAJB11,
DNAJB6, DNAJB9, DNAJC2, DNAJC3, DNAJC7, DYNC1H1, DYNC1I1, DYNC1I2, DYNC1LI1, DYNC1LI2, DYNLL1, DYNLL2, E2F1, E2F2, E2F3, EDEM1, EED, EEF1A1, EGLN1, EGLN3, EHMT1, EHMT2, EIF2AK1, EIF2AK3, EIF2AK4,
EIF2S1, EIF2S2, EIF2S3, ELOB, ELOC, EP300, EP400, EPAS1, EPX, ERN1, ERO1A, ETF1, ETS1, ETS2, EXOSC1, EXOSC2, EXOSC3, EXOSC4, EXOSC5, EXOSC6, EXOSC7, EXOSC8, EXOSC9, EXTL1, EXTL2,
EXTL3, EZH2, FABP1, FAU, FBXL17, FKBP14, FKBP4, FKBP5, FLCN, FNIP1, FNIP2, FOS, FZR1, GCLC, GCLM, GCN1, GDNF, GFPT1, GLYAT, GML, GOSR2, GPX1, GPX2, GPX3, GPX5,
GPX6, GPX7, GPX8, GRB10, GSK3A, GSK3B, GSR, GSTA1, GSTA3, GSTP1, H1-0, H1-1, H1-2, H1-3, H1-4, H1-5, H2AB1, H2AC14, H2AC19, H2AC20, H2AC4, H2AC6, H2AC7, H2AJ, H2AX,
H2AZ1, H2AZ2, H2BC1, H2BC11, H2BC12, H2BC12L, H2BC13, H2BC14, H2BC15, H2BC17, H2BC21, H2BC26, H2BC3, H2BC4, H2BC5, H2BC9, H3-3B, H3-4, H3C13, H3C7, H4C15, HBA1, HDAC3, HDAC6, HDGF,
HELZ2, HERPUD1, HIF1A, HIF1AN, HIF3A, HIGD1A, HIKESHI, HIRA, HM13, HMGA1, HMGA2, HMOX1, HMOX2, HSBP1, HSF1, HSP90AA1, HSP90AB1, HSP90B1, HSPA12A, HSPA12B, HSPA13, HSPA14, HSPA1A, HSPA1B, HSPA1L,
HSPA2, HSPA4, HSPA4L, HSPA5, HSPA6, HSPA8, HSPA9, HSPB8, HSPH1, HYOU1, ID1, IDH1, IFNB1, IGFBP1, IGFBP7, IL1A, IL6, IMPACT, ITFG2, JUN, KAT5, KDELR3, KDM6B, KEAP1, KHSRP,
KICS2, KLHDC3, KPTN, LAMTOR1, LAMTOR2, LAMTOR3, LAMTOR4, LAMTOR5, LIMD1, LIN9, LMNA, LMNB1, LRPPRC, LY96, MAFG, MAFK, MAP1LC3B, MAP2K3, MAP2K4, MAP2K6, MAP2K7, MAP3K5, MAP4K4, MAPK1, MAPK10,
MAPK11, MAPK14, MAPK3, MAPK7, MAPK8, MAPK9, MAPKAPK2, MAPKAPK3, MAPKAPK5, MBD4, MBTPS1, MBTPS2, MDM2, MDM4, MEF2C, MEF2D, MIA3, MINK1, MIOS, MLST8, MOV10, MRE11, MRPL13, MRPL18, MT1A,
MT1B, MT1E, MT1F, MT1G, MT1H, MT1M, MT1X, MT2A, MT3, MT4, MTOR, MUL1, MYC, MYDGF, NCF1, NCF2, NCF4, NCOA1, NCOA2, NCOA6, NCOR1, NCOR2, NDC1, NFE2L2, NFKB1,
NFYA, NFYB, NFYC, NLRP3, NOTCH1, NOX4, NOX5, NPAS2, NPLOC4, NPRL2, NPRL3, NQO1, NR1D1, NR3C1, NR3C2, NRIP1, NUDT2, NUP107, NUP133, NUP153, NUP155, NUP160, NUP188, NUP205, NUP210,
NUP214, NUP35, NUP37, NUP42, NUP43, NUP50, NUP54, NUP58, NUP62, NUP85, NUP88, NUP93, NUP98, P4HB, PARN, PCDHB16, PDIA5, PDIA6, PGR, PHC1, PHC2, PHC3, PHGDH, PKMYT1, PLA2G4B,
POLR1A, POLR1B, POM121, POM121C, POT1, PPARA, PPARGC1A, PPP1R15A, PPP2R5B, PRDX1, PRDX2, PRDX3, PRDX5, PREB, PRKCD, PSMA1, PSMA2, PSMA3, PSMA4, PSMA5, PSMA6, PSMA7, PSMA8, PSMB1, PSMB10,
PSMB11, PSMB2, PSMB3, PSMB4, PSMB5, PSMB6, PSMB7, PSMB8, PSMB9, PSMC1, PSMC2, PSMC3, PSMC4, PSMC5, PSMC6, PSMD10, PSMD11, PSMD12, PSMD13, PSMD14, PSMD2, PSMD3, PSMD4, PSMD5, PSMD6,
PSMD7, PSMD8, PSMD9, PSME1, PSME2, PSME3, PSME4, PSMF1, PTGES3, PTK6, RAD50, RANBP2, RB1, RBBP4, RBBP7, RBX1, RELA, RHEB, RING1, RLN1, RNASE12, RNASE7, RNF2, RORA, RPA3,
RPL10A, RPL10L, RPL11, RPL12, RPL13A, RPL14, RPL15, RPL18, RPL18A, RPL19, RPL21, RPL22, RPL22L1, RPL23, RPL23A, RPL26, RPL26L1, RPL27, RPL27A, RPL28, RPL29, RPL3, RPL30, RPL31, RPL32,
RPL34, RPL35, RPL35A, RPL36, RPL36A, RPL36AL, RPL37, RPL37A, RPL38, RPL39, RPL39L, RPL3L, RPL4, RPL41, RPL5, RPL6, RPL7, RPL7A, RPL8, RPL9, RPLP0, RPLP1, RPLP2, RPS10, RPS11,
RPS12, RPS13, RPS14, RPS15, RPS15A, RPS16, RPS17, RPS19, RPS19BP1, RPS2, RPS20, RPS21, RPS23, RPS24, RPS25, RPS27, RPS27A, RPS27L, RPS28, RPS29, RPS3, RPS3A, RPS4X, RPS4Y1, RPS4Y2,
RPS5, RPS6, RPS6KA1, RPS6KA2, RPS6KA3, RPS7, RPS8, RPS9, RPSA, RPTOR, RRAGA, RRAGB, RRAGC, RRAGD, RSL24D1, RXRA, SAMTOR, SCMH1, SCO1, SCO2, SEC13, SEC31A, SEH1L, SEM1, SERP1,
SERPINA2, SERPINH1, SESN1, SESN2, SH3BP4, SHC1, SIN3A, SIN3B, SIRT1, SKP1, SKP2, SLC38A9, SLC46A1, SLC7A11, SMARCD3, SNCB, SOD1, SOD3, SQSTM1, SRPRA, SRPRB, SRXN1, SSR1, ST13, STAP2,
STAT3, STIP1, SURF1, SUZ12, SYVN1, SZT2, TACO1, TALDO1, TATDN2, TBL1X, TBL1XR1, TCIRG1, TERF1, TERF2, TERF2IP, TFDP1, TFDP2, TINF2, TKT, TLN1, TLR4, TNFRSF21, TNIK, TNRC6A, TNRC6B,
TNRC6C, TP53, TPR, TRIB3, TRIM21, TSPYL2, TXN2, TXNIP, TXNRD1, TXNRD2, UBA52, UBB, UBC, UBE2C, UBE2D1, UBE2D2, UBE2D3, UBE2E1, UBE2S, UBL4A, UBN1, UBXN7, UFD1, VCP, VEGFA,
VENTX, VHL, WDR24, WDR59, WFS1, WIPI1, WTIP, XPO1, YIF1A, YWHAE, ZBTB17
